Organism: Homo sapiens
Source: Human Phenotype Ontology gene annotations
Further genes annotated only to more specific terms: 2659

Genes with this phenotype in their diseases (180):
- ABCC8: MODY (ORPHA:552, very rare)
- ADA2: Diamond-Blackfan anemia (ORPHA:124, occasional)
- ALG12: ALG12-CDG (ORPHA:79324, very frequent)
- ALG3: ALG3-CDG (ORPHA:79321, frequent)
- APPL1: MODY (ORPHA:552, very rare)
- ARID1A: Coffin-Siris syndrome (ORPHA:1465, frequent)
- ARID1B: Coffin-Siris syndrome (ORPHA:1465, frequent)
- ARID2: Coffin-Siris syndrome (ORPHA:1465, frequent)
- ARL6: Bardet-Biedl syndrome (ORPHA:110, frequent)
- BBIP1 (BBSome interacting protein 1): Bardet-Biedl syndrome (ORPHA:110, frequent)
- BBS1: Bardet-Biedl syndrome (ORPHA:110, frequent)
- BBS10: Bardet-Biedl syndrome (ORPHA:110, frequent)
- BBS12: Bardet-Biedl syndrome (ORPHA:110, frequent)
- BBS2: Bardet-Biedl syndrome (ORPHA:110, frequent)
- BBS4: Bardet-Biedl syndrome (ORPHA:110, frequent)
- BBS5: Bardet-Biedl syndrome (ORPHA:110, frequent)
- BBS7: Bardet-Biedl syndrome (ORPHA:110, frequent)
- BBS9: Bardet-Biedl syndrome (ORPHA:110, frequent)
- BLK (BLK proto-oncogene, Src family tyrosine kinase): MODY (ORPHA:552, very rare)
- BRWD1: Primary ciliary dyskinesia (ORPHA:244, occasional)
- CCDC39 (coiled-coil domain 39 molecular ruler complex subunit): Primary ciliary dyskinesia (ORPHA:244, occasional)
- CCDC40: Primary ciliary dyskinesia (ORPHA:244, occasional)
- CCNO: Primary ciliary dyskinesia (ORPHA:244, occasional)
- CDC42 (cell division cycle 42): Takenouchi-Kosaki syndrome (ORPHA:487796, frequent)
- CDON: Semilobar holoprosencephaly (ORPHA:220386, occasional); Midline interhemispheric variant of holoprosencephaly (ORPHA:93926, occasional); Lobar holoprosencephaly (ORPHA:93924, occasional); 1 more
- CEL (carboxyl ester lipase): MODY (ORPHA:552, very rare)
- CEP19 (centrosomal protein 19): Bardet-Biedl syndrome (ORPHA:110, frequent)
- CEP290: Bardet-Biedl syndrome (ORPHA:110, frequent)
- CFAP221: Primary ciliary dyskinesia (ORPHA:244, occasional)
- CFAP298: Primary ciliary dyskinesia (ORPHA:244, occasional)
- CFAP300: Primary ciliary dyskinesia (ORPHA:244, occasional)
- CFAP418: Bardet-Biedl syndrome (ORPHA:110, frequent)
- CFAP74: Primary ciliary dyskinesia (ORPHA:244, occasional)
- CLXN: Primary ciliary dyskinesia (ORPHA:244, occasional)
- CPLX1: Wolf-Hirschhorn syndrome (OMIM:194190, 25%)
- CREBBP: Rubinstein-Taybi syndrome due to CREBBP mutations (ORPHA:353277, frequent)
- CRIPTO: Semilobar holoprosencephaly (ORPHA:220386, occasional); Midline interhemispheric variant of holoprosencephaly (ORPHA:93926, occasional); Lobar holoprosencephaly (ORPHA:93924, occasional); 1 more
- CTBP1: Wolf-Hirschhorn syndrome (OMIM:194190, 25%)
- DAW1: Primary ciliary dyskinesia (ORPHA:244, occasional)
- DISP1: Semilobar holoprosencephaly (ORPHA:220386, occasional); Midline interhemispheric variant of holoprosencephaly (ORPHA:93926, occasional); Lobar holoprosencephaly (ORPHA:93924, occasional); 1 more
- DLK1: Temple syndrome due to paternal 14q32.2 microdeletion (ORPHA:254525, occasional)
- DLL1: Semilobar holoprosencephaly (ORPHA:220386, occasional); Midline interhemispheric variant of holoprosencephaly (ORPHA:93926, occasional); Lobar holoprosencephaly (ORPHA:93924, occasional); 1 more
- DNAAF1: Primary ciliary dyskinesia (ORPHA:244, occasional)
- DNAAF11: Primary ciliary dyskinesia (ORPHA:244, occasional)
- DNAAF19: Primary ciliary dyskinesia (ORPHA:244, occasional)
- DNAAF2: Primary ciliary dyskinesia (ORPHA:244, occasional)
- DNAAF3: Primary ciliary dyskinesia (ORPHA:244, occasional)
- DNAAF4 (dynein axonemal assembly factor 4): Primary ciliary dyskinesia (ORPHA:244, occasional)
- DNAAF5: Primary ciliary dyskinesia (ORPHA:244, occasional)
- DNAAF6: Primary ciliary dyskinesia (ORPHA:244, occasional)
- DNAH1: Primary ciliary dyskinesia (ORPHA:244, occasional)
- DNAH11: Primary ciliary dyskinesia (ORPHA:244, occasional)
- DNAH5: Primary ciliary dyskinesia (ORPHA:244, occasional)
- DNAH7: Primary ciliary dyskinesia (ORPHA:244, occasional)
- DNAH9: Primary ciliary dyskinesia (ORPHA:244, occasional)
- DNAI1: Primary ciliary dyskinesia (ORPHA:244, occasional)
- DNAI2: Primary ciliary dyskinesia (ORPHA:244, occasional)
- DNAJB13 (DnaJ heat shock protein family (Hsp40) member B13): Primary ciliary dyskinesia (ORPHA:244, occasional)
- DNAL1: Primary ciliary dyskinesia (ORPHA:244, occasional)
- DPF2: Coffin-Siris syndrome (ORPHA:1465, frequent)
- DRC1: Primary ciliary dyskinesia (ORPHA:244, occasional)
- DRC2: Primary ciliary dyskinesia (ORPHA:244, occasional)
- DRC4 (dynein regulatory complex subunit 4): Primary ciliary dyskinesia (ORPHA:244, occasional)
- DYRK1A (dual specificity tyrosine phosphorylation regulated kinase 1A): DYRK1A-related intellectual disability syndrome due to 21q22.13q22.2 microdeletion (ORPHA:268261, frequent)
- EBF3: Distal deletion 10q syndrome (ORPHA:96148, occasional)
- EP300: Rubinstein-Taybi syndrome due to EP300 haploinsufficiency (ORPHA:353284, frequent)
- FGF8: Semilobar holoprosencephaly (ORPHA:220386, occasional); Midline interhemispheric variant of holoprosencephaly (ORPHA:93926, occasional); Lobar holoprosencephaly (ORPHA:93924, occasional); 1 more
- FGFR1: Semilobar holoprosencephaly (ORPHA:220386, occasional); Lobar holoprosencephaly (ORPHA:93924, occasional)
- FGFR2: Apert syndrome (ORPHA:87, occasional)
- FGFRL1: Wolf-Hirschhorn syndrome (OMIM:194190, 25%)
- FOXH1: Semilobar holoprosencephaly (ORPHA:220386, occasional); Midline interhemispheric variant of holoprosencephaly (ORPHA:93926, occasional); Lobar holoprosencephaly (ORPHA:93924, occasional); 1 more
- FOXJ1: Primary ciliary dyskinesia (ORPHA:244, occasional)
- FOXP1 (forkhead box P1): FOXP1 Syndrome (ORPHA:391372, frequent)
- FSHR (follicle stimulating hormone receptor): ovarian hyperstimulation syndrome (OMIM:608115)
- GAS1: Semilobar holoprosencephaly (ORPHA:220386, occasional); Midline interhemispheric variant of holoprosencephaly (ORPHA:93926, occasional); Lobar holoprosencephaly (ORPHA:93924, occasional); 1 more
- GAS2L2 (growth arrest specific 2 like 2): Primary ciliary dyskinesia (ORPHA:244, occasional)
- GATA1: Diamond-Blackfan anemia (ORPHA:124, occasional)
- GCK: MODY (ORPHA:552, very rare)
- GDF3: Isolated Klippel-Feil syndrome (ORPHA:2345, frequent)
- GDF6: Isolated Klippel-Feil syndrome (ORPHA:2345, frequent)
- GLI2: Semilobar holoprosencephaly (ORPHA:220386, occasional); Midline interhemispheric variant of holoprosencephaly (ORPHA:93926, occasional); Lobar holoprosencephaly (ORPHA:93924, occasional); 1 more
- GRB10: Silver-Russell syndrome due to maternal uniparental disomy of chromosome 7 (ORPHA:96182, occasional)
- HEATR3: Diamond-Blackfan anemia (ORPHA:124, occasional)
- HNF1A: MODY (ORPHA:552, very rare)
- HNF4A: MODY (ORPHA:552, very rare)
- HSPG2: Dyssegmental dysplasia, Silverman-Handmaker type (ORPHA:1865, occasional)
- HYDIN: Primary ciliary dyskinesia (ORPHA:244, occasional)
- IFT172: Bardet-Biedl syndrome (ORPHA:110, frequent)
- IFT27: Bardet-Biedl syndrome (ORPHA:110, frequent)
- IFT74 (intraflagellar transport 74): Bardet-Biedl syndrome (ORPHA:110, frequent)
- INS (insulin): MODY (ORPHA:552, very rare)
- KCNJ11: MODY (ORPHA:552, very rare)
- KLF11 (KLF transcription factor 11): MODY (ORPHA:552, very rare)
- LETM1: Wolf-Hirschhorn syndrome (OMIM:194190, 25%)
- LRRC56: Primary ciliary dyskinesia (ORPHA:244, occasional)
- LZTFL1: Bardet-Biedl syndrome (ORPHA:110, frequent)
- MCIDAS: Primary ciliary dyskinesia (ORPHA:244, occasional)
- MEG3 (maternally expressed 3): Temple syndrome due to paternal 14q32.2 microdeletion (ORPHA:254525, occasional)
- MEOX1: Isolated Klippel-Feil syndrome (ORPHA:2345, frequent)
- MID1: Opitz GBBB syndrome (ORPHA:2745, occasional)
- MKKS: Bardet-Biedl syndrome (ORPHA:110, frequent)
- MKS1 (MKS transition zone complex subunit 1): Bardet-Biedl syndrome (ORPHA:110, frequent)
- NEK10: Primary ciliary dyskinesia (ORPHA:244, occasional)
- NEUROD1: MODY (ORPHA:552, very rare)
- NME5: Primary ciliary dyskinesia (ORPHA:244, occasional)
- NME8 (NME/NM23 family member 8): Primary ciliary dyskinesia (ORPHA:244, occasional)
- NODAL (nodal growth differentiation factor): Semilobar holoprosencephaly (ORPHA:220386, occasional); Midline interhemispheric variant of holoprosencephaly (ORPHA:93926, occasional); Lobar holoprosencephaly (ORPHA:93924, occasional); 1 more
- NPHP1: Bardet-Biedl syndrome (ORPHA:110, frequent)
- NSD2: Wolf-Hirschhorn syndrome (OMIM:194190, 25%)
- ODAD1: Primary ciliary dyskinesia (ORPHA:244, occasional)
- ODAD2: Primary ciliary dyskinesia (ORPHA:244, occasional)
- ODAD3 (outer dynein arm docking complex subunit 3): Primary ciliary dyskinesia (ORPHA:244, occasional)
- ODAD4 (outer dynein arm docking complex subunit 4): Primary ciliary dyskinesia (ORPHA:244, occasional)
- OFD1: Primary ciliary dyskinesia (ORPHA:244, occasional)
- PAX4: MODY (ORPHA:552, very rare)
- PDX1: MODY (ORPHA:552, very rare)
- PLCH1: Alobar holoprosencephaly (ORPHA:93925, occasional)
- PTCH1 (patched 1): Semilobar holoprosencephaly (ORPHA:220386, occasional); Midline interhemispheric variant of holoprosencephaly (ORPHA:93926, occasional); Lobar holoprosencephaly (ORPHA:93924, occasional); 1 more
- RAI1: Smith-Magenis syndrome (ORPHA:819, occasional)
- RBM8A (RNA binding motif protein 8A): Thrombocytopenia-absent radius syndrome (ORPHA:3320, occasional)
- RERE: RERE-related neurodevelopmental syndrome (ORPHA:494344, occasional)
- RPGR: Primary ciliary dyskinesia (ORPHA:244, occasional)
- RPL11: Diamond-Blackfan anemia (ORPHA:124, occasional)
- RPL15 (ribosomal protein L15): Diamond-Blackfan anemia (ORPHA:124, occasional)
- RPL18: Diamond-Blackfan anemia (ORPHA:124, occasional)
- RPL26: Diamond-Blackfan anemia (ORPHA:124, occasional)
- RPL27: Diamond-Blackfan anemia (ORPHA:124, occasional)
- RPL31: Diamond-Blackfan anemia (ORPHA:124, occasional)
- RPL35: Diamond-Blackfan anemia (ORPHA:124, occasional)
- RPL35A: Diamond-Blackfan anemia (ORPHA:124, occasional)
- RPL5: Diamond-Blackfan anemia (ORPHA:124, occasional)
- RPL8: Diamond-Blackfan anemia (ORPHA:124, occasional)
- RPL9: Diamond-Blackfan anemia (ORPHA:124, occasional)
- RPS10: Diamond-Blackfan anemia (ORPHA:124, occasional)
- RPS15A: Diamond-Blackfan anemia (ORPHA:124, occasional)
- RPS17: Diamond-Blackfan anemia (ORPHA:124, occasional)
- RPS19: Diamond-Blackfan anemia (ORPHA:124, occasional)
- RPS20: Diamond-Blackfan anemia (ORPHA:124, occasional)
- RPS24: Diamond-Blackfan anemia (ORPHA:124, occasional)
- RPS26: Diamond-Blackfan anemia (ORPHA:124, occasional)
- RPS27: Diamond-Blackfan anemia (ORPHA:124, occasional)
- RPS28: Diamond-Blackfan anemia (ORPHA:124, occasional)
- RPS29: Diamond-Blackfan anemia (ORPHA:124, occasional)
- RPS7: Diamond-Blackfan anemia (ORPHA:124, occasional)
- RSPH1 (radial spoke head component 1): Primary ciliary dyskinesia (ORPHA:244, occasional)
- RSPH3 (radial spoke head 3): Primary ciliary dyskinesia (ORPHA:244, occasional)
- RSPH4A: Primary ciliary dyskinesia (ORPHA:244, occasional)
- RSPH9: Primary ciliary dyskinesia (ORPHA:244, occasional)
- RTL1: Temple syndrome due to paternal 14q32.2 microdeletion (ORPHA:254525, occasional)
- SCAPER: Bardet-Biedl syndrome (ORPHA:110, frequent)
- SCLT1: Bardet-Biedl syndrome (ORPHA:110, frequent)
- SDCCAG8: Bardet-Biedl syndrome (ORPHA:110, frequent)
- SHH: Semilobar holoprosencephaly (ORPHA:220386, occasional); Midline interhemispheric variant of holoprosencephaly (ORPHA:93926, occasional); Lobar holoprosencephaly (ORPHA:93924, occasional); 1 more
- SIX3: Semilobar holoprosencephaly (ORPHA:220386, occasional); Midline interhemispheric variant of holoprosencephaly (ORPHA:93926, occasional); Lobar holoprosencephaly (ORPHA:93924, occasional); 1 more
- SMARCA4: Coffin-Siris syndrome (ORPHA:1465, frequent)
- SMARCB1: Coffin-Siris syndrome (ORPHA:1465, frequent)
- SMARCC2: Coffin-Siris syndrome (ORPHA:1465, frequent)
- SMARCD1: Coffin-Siris syndrome (ORPHA:1465, frequent)
- SMARCE1: Coffin-Siris syndrome (ORPHA:1465, frequent)
- SMC1A: Semilobar holoprosencephaly (ORPHA:220386, occasional)
- SON: ZTTK syndrome (ORPHA:500150, frequent)
- SOX11: Coffin-Siris syndrome (ORPHA:1465, frequent)
- SOX4: Coffin-Siris syndrome (ORPHA:1465, frequent)
- SPAG1: Primary ciliary dyskinesia (ORPHA:244, occasional)
- SPEF2 (sperm flagellar and cilia associated 2): Primary ciliary dyskinesia (ORPHA:244, occasional)
- STAG2 (STAG2 cohesin complex component): Semilobar holoprosencephaly (ORPHA:220386, occasional); Alobar holoprosencephaly (ORPHA:93925, occasional)
- STIL: Semilobar holoprosencephaly (ORPHA:220386, occasional); Midline interhemispheric variant of holoprosencephaly (ORPHA:93926, occasional); Lobar holoprosencephaly (ORPHA:93924, occasional); 1 more
- STK36: Primary ciliary dyskinesia (ORPHA:244, occasional)
- TGIF1: Semilobar holoprosencephaly (ORPHA:220386, occasional); Midline interhemispheric variant of holoprosencephaly (ORPHA:93926, occasional); Lobar holoprosencephaly (ORPHA:93924, occasional); 1 more
- THOC6: THOC6-related developmental delay-microcephaly-facial dysmorphism syndrome (ORPHA:363444, frequent)
- TRIM32: Bardet-Biedl syndrome (ORPHA:110, frequent)
- TSR2: Diamond-Blackfan anemia (ORPHA:124, occasional)
- TTC12: Primary ciliary dyskinesia (ORPHA:244, occasional)
- TTC8: Bardet-Biedl syndrome (ORPHA:110, frequent)
- USP9X: X-linked female restricted facial dysmorphism-short stature-choanal atresia-intellectual disability (ORPHA:480880, frequent)
- WDPCP: Bardet-Biedl syndrome (ORPHA:110, frequent)
- WHCR: Wolf-Hirschhorn syndrome (OMIM:194190, 25%)
- ZEB2: Mowat-Wilson syndrome due to monosomy 2q22 (ORPHA:261537, frequent); Mowat-Wilson syndrome due to a ZEB2 point mutation (ORPHA:261552, frequent)
- ZIC2: Semilobar holoprosencephaly (ORPHA:220386, occasional); Midline interhemispheric variant of holoprosencephaly (ORPHA:93926, occasional); Lobar holoprosencephaly (ORPHA:93924, occasional); 1 more
- ZMYND10: Primary ciliary dyskinesia (ORPHA:244, occasional)

Phenotype: Abnormality of the genitourinary system
The presence of any abnormality of the genitourinary system.
Identifier: HP:0000119
Synonyms: Abnormality of the GU system; Genitourinary abnormality; Genitourinary tract anomalies; Genitourinary tract malformation; Urogenital abnormalities; Urogenital anomalies
Parent terms: is a Phenotypic abnormality
Child terms with annotated genes: Abnormality of the genital system (1819); Abnormality of the urinary system (2158); Neoplasm of the genitourinary tract (236); Cloacal abnormality (1); Urogenital fistula (61)
